Gene set: P2RY14
Species: Homo sapiens
Database: Harmonizome dataset Pathway Commons Protein-Protein Interactions
Description: purinergic receptor P2Y, G-protein coupled, 14. The product of this gene belongs to the family of G-protein coupled receptors, which contains several receptor subtypes with different pharmacological selectivity for various adenosine and uridine nucleotides. This receptor is a P2Y purinergic receptor for UDP-glucose and other UDP-sugars coupled to G-proteins. It has been implicated in extending the known immune system functions of P2Y receptors by participating in the regulation of the stem cell compartment, and it may also play a role in neuroimmune function. Two transcript variants encoding the same protein have been identified for this gene. [provided by RefSeq, Jul 2008] (NCBI Entrez Gene Database, 9934)
Link: http://www.ncbi.nlm.nih.gov/gene/9934
Set type: interacting protein
Association: protein-protein associations from low-throughput or high-throughput protein-protein interaction data
Measurement: association by data aggregation

Genes (1):
- HNF4A (hepatocyte nuclear factor 4 alpha)
